positive regulation of microglial cell mediated cytotoxicity
Canis lupus familiaris, Gene Ontology annotations

Any process that activates or increases the frequency, rate or extent of microglial cell mediated cytotoxicity.

Identifier: GO:1904151
Synonyms: up regulation of microglial cell mediated cytotoxicity; up-regulation of microglial cell mediated cytotoxicity; upregulation of microglial cell mediated cytotoxicity
Parent terms: is a positive regulation of leukocyte mediated cytotoxicity; is a positive regulation of myeloid leukocyte mediated immunity; is a regulation of microglial cell mediated cytotoxicity
Regulates: positively regulates microglial cell mediated cytotoxicity
Aspect: biological process
Evidence codes: IEA electronic annotation

Genes annotated directly (2):
- SPI1 (Spi-1 proto-oncogene): involved in, IEA
- TYROBP (transmembrane immune signaling adaptor TYROBP): involved in, IEA
